Organism: Arabidopsis thaliana
Source: Gene Ontology annotations
Aspect: biological process
Evidence codes: IBA biological aspect of ancestor; IDA direct assay; IGI genetic interaction; IMP mutant phenotype; TAS traceable author statement

Genes annotated directly (11):
- ARR7 (response regulator 7): acts upstream of or within, IMP PMID:16372013
- PLT2 (Integrase-type DNA-binding superfamily protein): acts upstream of or within, IMP PMID:15454085
- NOV (Histidine kinase-, DNA gyrase B-, and HSP90-like ATPase family protein): acts upstream of or within, IMP PMID:19880797 | involved in, IBA
- PLT1 (Integrase-type DNA-binding superfamily protein): acts upstream of or within, IMP PMID:15454085
- TERT (telomerase reverse transcriptase): acts upstream of or within, IMP PMID:25937286
- WUS (Homeodomain-like superfamily protein): acts upstream of or within, IMP PMID:8565856
- AT3G22270 (Topoisomerase II-associated protein PAT1): acts upstream of or within, IMP PMID:26956135
- TPST (tyrosylprotein sulfotransferase): acts upstream of or within, IMP PMID:21045165
- MDO1 (telomere-capping, CST complex subunit): acts upstream of or within, IMP PMID:21781195
- TOP1ALPHA (DNA topoisomerase I alpha): acts upstream of or within, IGI with WUS PMID:20228247
- STM (KNOX/ELK homeobox transcription factor): acts upstream of or within, TAS PMID:12068101

Shown not to apply (1):
- WUS : involved in, IDA PMID:15705957

Further genes annotated to more specific terms (81):
SBT5.4, AT2G12646, CLE9, CRN, MEE22, AGL8, LHW, CLE45, CLE25, CHR23, CLV3, OBE1, CAK1AT, WOX7, AIL6, TAA1, UBP12, CLE41, CLE17, RAPTOR1, CLE10, CLE18, AT1G34110, AT5G15080, AT3G28690,
RR10, CLE26, AGL20, BAM3, RING1A, UBP13, CLE16, CCS52A2, RGF1, AIL7, SHA1, CLE20, LFY, AT4G26540, POL, RPT2b, AGO10, BARD1, WOX5, RPT2a, LSH3, RPL, CLE40, NSN1, BLH8,
ATCHR12, AGL24, AT5G56040, CLE11, RR12, CLE13, RR1, OBE2, CLE21, AT3G24240, CLE8, DCL4, CLE44, RING1B, CLV2, PLL3, CLE22, AT5G48940, BRX, TAR2, AIL5, AGL14, PLL1, ALDH5F1, RID2,
CLE14, RAPTOR2, ANT, KOB1, AT3G01300, SEP4

GO term: stem cell population maintenance
The process by which an organism or tissue maintains a population of stem cells of a single type. This can be achieved by a number of mechanisms: stem cell asymmetric division maintains stem cell numbers; stem cell symmetric division increases them; maintenance of a stem cell niche maintains the conditions for commitment to the stem cell fate for some types of stem cell; stem cells may arise de novo from other cell types.
Identifier: GO:0019827
Parent terms: is a multicellular organismal process; is a maintenance of cell number
Child terms with annotated genes: maintenance of meristem identity (80); somatic stem cell population maintenance (1)
